Transcription factor: Htt (huntingtin)
Species: Mus musculus
Database: TFLink, small- and large-scale evidence

Targets (3):
- Ankhd1 (ankyrin repeat and KH domain containing 1)
- Maskbp3 (multiple ankyrin repeats single KH domain binding protein 3)
- Mrpl45 (mitochondrial ribosomal protein L45)
